# colon cancer

Organism: Xenopus laevis
Source: Alliance of Genome Resources disease annotations
Evidence codes: IEA electronic annotation

A colorectal cancer that is located in the colon.

Associated genes (119):
- ada.L (adenosine deaminase L homeolog): marker via orthology, IEA based on ADA (Hsa) | implicated via orthology, IEA based on ADA (Hsa)
- smad4.S (SMAD family member 4 S homeolog): marker via orthology, IEA based on SMAD4 (Hsa)
- chaf1a.S (chromatin assembly factor 1 subunit A S homeolog): marker via orthology, IEA based on CHAF1A (Hsa) | implicated via orthology, IEA based on CHAF1A (Hsa)
- brca1.L (breast cancer 1 L homeolog): implicated via orthology, IEA based on BRCA1 (Hsa) | marker via orthology, IEA based on BRCA1 (Hsa)
- nf1.S (neurofibromin 1 S homeolog): marker via orthology, IEA based on NF1 (Hsa)
- src.L (SRC proto-oncogene, non-receptor tyrosine kinase L homeolog): implicated via orthology, IEA based on SRC (Hsa)
- chaf1a.L (chromatin assembly factor 1 subunit A L homeolog): marker via orthology, IEA based on CHAF1A (Hsa) | implicated via orthology, IEA based on CHAF1A (Hsa)
- cyp24a1.L (cytochrome P450 family 24 subfamily A member 1 L homeolog): implicated via orthology, IEA based on CYP24A1 (Hsa) | marker via orthology, IEA based on CYP24A1 (Hsa)
- brd4.L (bromodomain containing 4 L homeolog): implicated via orthology, IEA based on BRD4 (Hsa)
- pik3r5.S (phosphoinositide-3-kinase regulatory subunit 5 S homeolog): implicated via orthology, IEA based on PIK3R5 (Hsa)
- htra1.S (htra serine peptidase 1 S homeolog): implicated via orthology, IEA based on HTRA1 (Hsa)
- ada.S (adenosine deaminase S homeolog): marker via orthology, IEA based on ADA (Hsa) | implicated via orthology, IEA based on ADA (Hsa)
- src.S (SRC proto-oncogene, non-receptor tyrosine kinase S homeolog): implicated via orthology, IEA based on SRC (Hsa)
- hs3st2.L (heparan sulfate-glucosamine 3-sulfotransferase 2 L homeolog): implicated via orthology, IEA based on HS3ST2 (Hsa)
- srsf1.L (serine/arginine-rich splicing factor 1 L homeolog): marker via orthology, IEA based on SRSF1 (Hsa)
- gpx1.S (glutathione peroxidase 1 S homeolog): marker via orthology, IEA based on GPX1 (Hsa)
- ncoa6.L (nuclear receptor coactivator 6 L homeolog): implicated via orthology, IEA based on NCOA6 (Hsa)
- ada.2.S (adenosine deaminase, gene 2 S homeolog): implicated via orthology, IEA based on ADA (Hsa) | marker via orthology, IEA based on ADA (Hsa)
- csnk1e.S (casein kinase 1 epsilon S homeolog): marker via orthology, IEA based on CSNK1E (Hsa)
- pten.L (phosphatase and tensin homolog L homeolog): marker via orthology, IEA based on PTEN (Hsa)
- fgfr4.S (fibroblast growth factor receptor 4 S homeolog): marker via orthology, IEA based on FGFR4 (Hsa)
- lrp1b.L (LDL receptor related protein 1B L homeolog): implicated via orthology, IEA based on LRP1B (Hsa)
- hsp90aa1.L (heat shock protein 90kDa alpha family class A member 1 L homeolog): marker via orthology, IEA based on HSP90AA1 (Hsa)
- pik3r2.S (phosphoinositide-3-kinase regulatory subunit 2 S homeolog): marker via orthology, IEA based on PIK3R2 (Hsa)
- htra1.L (htra serine peptidase 1 L homeolog): implicated via orthology, IEA based on HTRA1 (Hsa)
- mtus1.L (microtubule associated scaffold protein 1 L homeolog): marker via orthology, IEA based on MTUS1 (Hsa)
- smad4.L (SMAD family member 4 L homeolog): marker via orthology, IEA based on SMAD4 (Hsa)
- acvr2a.L (activin A receptor type 2A L homeolog): implicated via orthology, IEA based on ACVR2A (Hsa)
- pik3r2.L (phosphoinositide-3-kinase regulatory subunit 2 L homeolog): marker via orthology, IEA based on PIK3R2 (Hsa)
- brd4.S (bromodomain containing 4 S homeolog): implicated via orthology, IEA based on BRD4 (Hsa)
- pten.S (phosphatase and tensin homolog S homeolog): marker via orthology, IEA based on PTEN (Hsa)
- kdm5c.S (lysine demethylase 5C S homeolog): marker via orthology, IEA based on KDM5C (Hsa)
- ezh2.L (enhancer of zeste 2 polycomb repressive complex 2 subunit L homeolog): marker via orthology, IEA based on EZH2 (Hsa)
- smad10.L (SMAD family member 10 L homeolog): marker via orthology, IEA based on SMAD4 (Hsa)
- mcl1.L (MCL1, BCL2 family apoptosis regulator L homeolog): marker via orthology, IEA based on MCL1 (Hsa)
- stat3.L (signal transducer and activator of transcription 3 gene 1 L homeolog): marker via orthology, IEA based on STAT3 (Hsa)
- tgfbr2.S (transforming growth factor beta receptor 2 S homeolog): implicated via orthology, IEA based on TGFBR2 (Hsa)
- pik3r5.L (phosphoinositide-3-kinase regulatory subunit 5 L homeolog): implicated via orthology, IEA based on PIK3R5 (Hsa)
- lif.L (LIF, interleukin 6 family cytokine L homeolog): marker via orthology, IEA based on LIF (Hsa)
- junb.L (jun B proto-oncogene L homeolog): marker via orthology, IEA based on JUNB (Hsa)
- rnf43.L (ring finger protein 43 L homeolog): marker via orthology, IEA based on RNF43 (Hsa)
- csnk1d.L (casein kinase 1 delta L homeolog): marker via orthology, IEA based on CSNK1D (Hsa)
- casp7.L (caspase 7 L homeolog): implicated via orthology, IEA based on CASP7 (Hsa)
- nr5a2.S (nuclear receptor subfamily 5 group A member 2 S homeolog): marker via orthology, IEA based on NR5A2 (Hsa)
- smo.S (smoothened, frizzled class receptor S homeolog): marker via orthology, IEA based on SMO (Hsa)
- kdm3a.S (lysine (K)-specific demethylase 3A S homeolog): implicated via orthology, IEA based on KDM3A (Hsa)
- rictor.L (RPTOR independent companion of MTOR, complex 2 L homeolog): marker via orthology, IEA based on RICTOR (Hsa) | implicated via orthology, IEA based on RICTOR (Hsa)
- tgfbr2.L (transforming growth factor beta receptor 2 L homeolog): implicated via orthology, IEA based on TGFBR2 (Hsa)
- rnf43.S (ring finger protein 43 S homeolog): marker via orthology, IEA based on RNF43 (Hsa)
- cripto.2.L (EGF-CFC family member gene 2 L homeolog): implicated via orthology, IEA based on CRIPTO (Hsa)
- actr1a.S (ARP1 actin related protein 1 homolog A S homeolog): marker via orthology, IEA based on ACTR1A (Hsa)
- akt1.S (AKT serine/threonine kinase 1 S homeolog): implicated via orthology, IEA based on AKT1 (Hsa) | marker via orthology, IEA based on AKT1 (Hsa)
- slc7a5.S (solute carrier family 7 member 5 S homeolog): implicated via orthology, IEA based on SLC7A5 (Hsa)
- fgfr4.L (fibroblast growth factor receptor 4 L homeolog): marker via orthology, IEA based on FGFR4 (Hsa)
- mtus1.S (microtubule associated scaffold protein 1 S homeolog): marker via orthology, IEA based on MTUS1 (Hsa)
- junb.S (jun B proto-oncogene S homeolog): marker via orthology, IEA based on JUNB (Hsa)
- slco1b3.L (solute carrier organic anion transporter family member 1B3 L homeolog): marker via orthology, IEA based on SLCO1B3 (Hsa)
- kdm3a.L (lysine (K)-specific demethylase 3A L homeolog): implicated via orthology, IEA based on KDM3A (Hsa)
- slco1b3.S (solute carrier organic anion transporter family member 1B3 S homeolog): marker via orthology, IEA based on SLCO1B3 (Hsa)
- il10.L (interleukin 10 L homeolog): implicated via orthology, IEA based on IL10 (Hsa)
- lrp1b.S (LDL receptor related protein 1B S homeolog): implicated via orthology, IEA based on LRP1B (Hsa)
- nr5a2.L (nuclear receptor subfamily 5 group A member 2 L homeolog): marker via orthology, IEA based on NR5A2 (Hsa)
- tle5.L (TLE family member 5, transcriptional modulator L homeolog): marker via orthology, IEA based on TLE5 (Hsa)
- calr.L (calreticulin homeolog L): implicated via orthology, IEA based on CALR (Hsa) | marker via orthology, IEA based on CALR (Hsa)
- srsf1.S (serine/arginine-rich splicing factor 1 S homeolog): marker via orthology, IEA based on SRSF1 (Hsa)
- ncoa6.S (nuclear receptor coactivator 6 S homeolog): implicated via orthology, IEA based on NCOA6 (Hsa)
- cripto.2.S (EGF-CFC family member gene 2 S homeolog): implicated via orthology, IEA based on CRIPTO (Hsa)
- chuk.S (component of inhibitor of nuclear factor kappa B kinase complex S homeolog): marker via orthology, IEA based on CHUK (Hsa)
- actr1a.L (ARP1 actin related protein 1 homolog A L homeolog): marker via orthology, IEA based on ACTR1A (Hsa)
- plk4.S (polo like kinase 4 S homeolog): marker via orthology, IEA based on PLK4 (Hsa)
- arid1a.S (AT-rich interaction domain 1A S homeolog): implicated via orthology, IEA based on ARID1A (Hsa)
- gpx4.L (glutathione peroxidase 4 L homeolog): marker via orthology, IEA based on GPX4 (Hsa)
- rictor.S (RPTOR independent companion of MTOR, complex 2 S homeolog): implicated via orthology, IEA based on RICTOR (Hsa) | marker via orthology, IEA based on RICTOR (Hsa)
- ccng2.S (cyclin G2 S homeolog): marker via orthology, IEA based on CCNG2 (Hsa)
- ptpn13.L (protein tyrosine phosphatase non-receptor type 13 L homeolog): implicated via orthology, IEA based on PTPN13 (Hsa)
- lif.S (LIF, interleukin 6 family cytokine S homeolog): marker via orthology, IEA based on LIF (Hsa)
- calr.S (calreticulin homeolog S): marker via orthology, IEA based on CALR (Hsa) | implicated via orthology, IEA based on CALR (Hsa)
- akt1.L (AKT serine/threonine kinase 1 L homeolog): implicated via orthology, IEA based on AKT1 (Hsa) | marker via orthology, IEA based on AKT1 (Hsa)
- prkaa1.L (protein kinase, AMP-activated, alpha 1 catalytic subunit L homeolog): implicated via orthology, IEA based on PRKAA1 (Hsa)
- gpx1.L (glutathione peroxidase 1 L homeolog): marker via orthology, IEA based on GPX1 (Hsa)
- cripto.L (cripto, EGF-CFC family member gene 1 L homeolog): implicated via orthology, IEA based on CRIPTO (Hsa)
- ezh2.S (enhancer of zeste 2 polycomb repressive complex 2 subunit S homeolog): marker via orthology, IEA based on EZH2 (Hsa)
- smo.L (smoothened, frizzled class receptor L homeolog): marker via orthology, IEA based on SMO (Hsa)
- slc7a5.L (solute carrier family 7 member 5 L homeolog): implicated via orthology, IEA based on SLC7A5 (Hsa)
- casp3.2.L (caspase 3, gene 2 L homeolog): implicated via orthology, IEA based on CASP3 (Hsa) | marker via orthology, IEA based on CASP3 (Hsa)
- mycbp2.S (MYC binding protein 2, E3 ubiquitin protein ligase S homeolog): marker via orthology, IEA based on MYCBP2 (Hsa)
- hs3st2.S (heparan sulfate-glucosamine 3-sulfotransferase 2 S homeolog): implicated via orthology, IEA based on HS3ST2 (Hsa)
- msh2.L (mutS homolog 2 L homeolog): implicated via orthology, IEA based on MSH2 (Hsa) | marker via orthology, IEA based on MSH2 (Hsa)
- kdm5c.L (lysine demethylase 5C L homeolog): marker via orthology, IEA based on KDM5C (Hsa)
- tle5.S (TLE family member 5, transcriptional modulator homeolog): marker via orthology, IEA based on TLE5 (Hsa)
- mre11.L (MRE11 homolog, double strand break repair nuclease L homeolog): implicated via orthology, IEA based on MRE11 (Hsa)
- gpx4.S (glutathione peroxidase 4 S homeolog): marker via orthology, IEA based on GPX4 (Hsa)
- csnk1e.L (casein kinase 1 epsilon L homeolog): marker via orthology, IEA based on CSNK1E (Hsa)
- plk4.L (polo like kinase 4 L homeolog): marker via orthology, IEA based on PLK4 (Hsa)
- atg101.L (autophagy related 101 L homeolog): marker via orthology, IEA based on ATG101 (Hsa)
- ccng2.L (cyclin G2 L homeolog): marker via orthology, IEA based on CCNG2 (Hsa)
- casp7.S (caspase 7 S homeolog): implicated via orthology, IEA based on CASP7 (Hsa)
- rad52.S (RAD52 homolog, DNA repair protein S homeolog): implicated via orthology, IEA based on RAD52 (Hsa)
- ubr5.S (ubiquitin protein ligase E3 component n-recognin 5 S homeolog): marker via orthology, IEA based on UBR5 (Hsa)
- acvr2a.S (activin A receptor type 2A S homeolog): implicated via orthology, IEA based on ACVR2A (Hsa)
- ubr5.L (ubiquitin protein ligase E3 component n-recognin 5 L homeolog): marker via orthology, IEA based on UBR5 (Hsa)
- mycbp2.L (MYC binding protein 2, E3 ubiquitin protein ligase L homeolog): marker via orthology, IEA based on MYCBP2 (Hsa)
- csnk1d.S (casein kinase 1 delta S homeolog): marker via orthology, IEA based on CSNK1D (Hsa)
- arid1a.L (AT-rich interaction domain 1A L homeolog): implicated via orthology, IEA based on ARID1A (Hsa)
- tdgf1.3.L (teratocarcinoma-derived growth factor 1 L homeolog): implicated via orthology, IEA based on CRIPTO (Hsa)
- mlh1.S (mutL homolog 1 S homeolog): marker via orthology, IEA based on MLH1 (Hsa)
- il10.S (interleukin 10 S homeolog): implicated via orthology, IEA based on IL10 (Hsa)
- nf1.L (neurofibromin 1 L homeolog): marker via orthology, IEA based on NF1 (Hsa)
- mapk14.S (mitogen-activated protein kinase 14 S homeolog): implicated via orthology, IEA based on MAPK14 (Hsa)
- col6a3.L (collagen type VI alpha 3 chain L homeolog): marker via orthology, IEA based on COL6A3 (Hsa)
- atr.L (ATR serine/threonine kinase L homeolog): implicated via orthology, IEA based on ATR (Hsa)
- col6a3.S (collagen type VI alpha 3 chain S homeolog): marker via orthology, IEA based on COL6A3 (Hsa)
- nelfcd.L (negative elongation factor complex member C/D L homeolog): marker via orthology, IEA based on NELFCD (Hsa)
- cyp24a1.S (cytochrome P450 family 24 subfamily A member 1 S homeolog): marker via orthology, IEA based on CYP24A1 (Hsa) | implicated via orthology, IEA based on CYP24A1 (Hsa)
- mcl1.S (MCL1, BCL2 family apoptosis regulator S homeolog): marker via orthology, IEA based on MCL1 (Hsa)
- casp3.2.S (caspase 3, gene 2 S homeolog): marker via orthology, IEA based on CASP3 (Hsa) | implicated via orthology, IEA based on CASP3 (Hsa)
- atg101.S (autophagy related 101 S homeolog): marker via orthology, IEA based on ATG101 (Hsa)
- smad10.S (SMAD family member 10 S homeolog): marker via orthology, IEA based on SMAD4 (Hsa)
- casp3.L (caspase 3, gene 1 L homeolog): implicated via orthology, IEA based on CASP3 (Hsa) | marker via orthology, IEA based on CASP3 (Hsa)

Further genes annotated to more specific terms (102):
fech.S, axin2l.L, fosl2.S, crkl.S, rac1.L, jak2.L, igf2r.L, map2k7.S, tnfrsf1a.L, tgfb1.S, myd88.L, vegfa.S, eef2.2.S, chd4.S, stat5b.L, lox.L, mmp9.S, srsf5.L, srsf6.L, kdm6a.L, hpgd.L, tgfb1.L, bcl2.L, pik3ca.S, pcsk5.S,
mmp9.2.S, fosl1.S, stat6.S, braf.L, anxa7.S, stat1.L, pole.L, tyms.L, abhd5.S, kmt2d.L, pcsk5.L, jak2.S, pik3r3.L, efnb2.S, gsto1.S, gata1.S, pfas.S, tnfrsf1a.S, gstp1.L, hpgd.S, stat1.S, gata1.L, runx1.S, gstt1.L, nos2.L,
anxa7.L, gstk1.S, pik3r3.S, axin2l.S, chd4.L, crkl.L, map2k7.L, tlr3.L, mapk1.L, foxa1.S, eef2.L, fosl2.L, gstk1.L, runx1.L, lox.S, braf.S, abhd5.L, ca12.L, srsf5.S, bax.L, nos2.S, tgfb2.S, kdm6a.S, kmt2d.S, stat6.L,
tet2.L, daxx.L, bcl2.S, srsf4.L, srsf4.S, fech.L, uba52.S, mapk1.S, vegfa.L, foxa1.L, mmp2.S, tgfb2.L, stat5b.S, mmp9.2.L, efnb2.L, smc2.S, smc2.L, fosl1.L, gsto1.L, pik3ca.L, eef2.S, uba52.L, bax.S, myd88.S, tet2.S,
rnaset2.L, srsf6.S

Identifier: DOID:219
Synonyms: cancer of colon; cancer of the colon; Colon Cancers; colonic cancer; colonic cancers; malignant tumor of colon
Parent terms: is a Colonic Neoplasms; is a colorectal cancer
Child terms with annotated genes: descending colon cancer (2); colon carcinoma (112); ascending colon cancer (3)
